Gene set: Short rib-polydactyly syndrome type 2
Species: Homo sapiens
Database: Enrichr library Rare Diseases AutoRIF ARCHS4 Predictions
Set type: genes associated with a disease
Resource: https://amp.pharm.mssm.edu/geneshot/

Genes (200):
ABCA6, ABI3BP, ADAM33, ADAMTS2, ADGB, ADGRA2, ADGRD1, ALDH1L2, ALMS1, AMOTL1, AOPEP, AQP2, ARMC1, ATP2B4, B4GALNT2, BLTP1, C1orf198, CALD1, CALHM5, CALU, CC2D2A, CCDC125, CCDC80, CD248, CDH11,
CDH16, CFAP69, CLCNKA, CLMP, CLN5, CLOCK, COL12A1, COL16A1, COL1A1, COL1A2, COL3A1, COL5A1, COL5A2, COL6A1, COL6A2, COL6A3, COL6A6, CPLANE1, CREB3L1, CRIM1, CSNK1A1, CUL5, CYS1, DDR2, DENND2B,
DLC1, DNAH11, DNAH6, DNAH7, DNAJC10, DOCK1, DST, EFEMP2, EFHC1, EGF, EHBP1, EHD2, EPG5, EPPIN, EPS8, ERC1, ERCC6, ERVW-1, EXOC6B, FAM114A1, FAM228B, FAM241A, FAT4, FBLN2, FBLN5,
FBN1, FBXO15, FER, FKBP9, FLRT2, FNDC3B, FRK, FRMD6, FSTL1, GLIS3, GNG12, GPR161, GPX8, HEG1, HRNR, HYDIN, IL20RA, INTU, ITGA11, ITGBL1, JCAD, KANK2, KANSL1L, KCNJ1, KIAA1328,
KIF13A, KIRREL1, KMT2C, LAMA2, LAMA4, LAMB1, LAMB2, LAMC1, LIMA1, LMO7, LOXL1, LPP, LRBA, LRP1, LTBP2, MACF1, MBD5, MMP2, MPDZ, MRC2, MRGPRF, MXRA5, MXRA8, MYH8, MYLK,
NAV2, NF1, NFAT5, NID2, NOTCH2, NSF, NTN4, OR7E28P, PAMR1, PARVA, PCM1, PDE5A, PDGFRA, PDGFRB, PEAK1, PKD2, PLA2R1, PPM1A, PPP2R3A, PRRX1, PTGFR, PTPN13, PTPN14, PTPN21, PTPRG,
PTPRM, PTPRQ, RAB22A, RABGAP1, RAI14, RALGAPA1, RASSF8, RBMS3, RECK, REV3L, RPAP2, SACS, SAMD4A, SEMA5A, SEPTIN11, SGCE, SH3PXD2A, SLC12A1, SLC60A1, SLIT3, SNTB2, SNX13, SPATA6L, SSC5D, STK33,
SYNE1, SYNE2, TCTN1, TEAD1, TEX9, THSD4, TIGD1, TJP1, TMEM182, TMTC1, TPRXL, TRIO, TWIST2, UACA, UGGT2, UMOD, USP53, UTRN, VGLL3, WDFY3, WTIP, YAP1, ZFYVE9, ZHX3, ZNF621
